LBD18 binding targets
Arabidopsis thaliana, Plant Cistrome DAP-seq (O'Malley et al. 2016)

Family: LOBAS2
Product: LOB domain-containing protein 18
GEO sample: GSM1925385
Assay: DAP-seq on native, methylated leaf genomic DNA
Peaks: 5578
Target rule: peak summit from 1,000 bp upstream to 200 bp downstream of the gene start

Genes with a peak near their start (1810):
AT1G47330, NAC014, AT4G01130, IRX14-L, CSLD3, AT5G64460, HTA12, AT1G67050, AT2G43990, AT4G00840, PnsL3, AT3G09280, AT3G21610, AT4G04760, AT2G27285, AT1G72855, AT3G54085, LHCB4.1, AT2G22400, AT5G05990, AT3G61560, AT5G64710, AT5G63820, AT1G69510, AT4G19220,
CRF12, AT2G45870, MC4, AT1G15970, HAT3.1, AT4G35130, AT2G23321, AT4G29450, AT5G11430, ATCHX8, AT3G13277, AT2G44580, ACP4, AT1G36980, AT2G05920, HEXO3, AT5G61412, AT5G23820, AIR9, KAO2, AT5G41020, AT4G10596, CSD2, AT4G02090, AT2G39100,
UAP56a, ROPGEF9, JMJ14, AT1G16170, AT4G16748, AT2G44340, AT2G24945, AT3G58760, MBD4, ILL2, AT3G50430, AT5G61865, AT1G72800, RAD23C, AT1G73530, AT5G25080, AT1G36950, MAPKKK7, DOG1, AT3G04890, AT4G09150, MSL3, AT3G54363, PRX52, CNGC7,
AT5G11490, AT1G24159, AT4G33390, BSK9, AT3G51980, AT2G45860, UBQ5, AT3G62590, AT4G31210, AT3G50790, GH9B6, AT5G26600, AT4G32030, AT1G33770, CHX27, AT1G47790, AT5G63640, AT5G24340, AT2G43270, MBD11, AT5G61620, AT1G73980, AT4G30750, AT1G72850, AT3G25610,
UBQ1, AKR2, AT4G32900, EMB1789, PSAT1, TCP24, MOP10, SCAMP2, TPS12, AT3G24120, AT3G03456, IMD3, SERAT3;2, AT4G15020, AT5G14130, SR34a, CSTF77, AT3G48515, NOXY38, LysoPL2, B70, AT1G56180, AT4G03100, AT5G57460, AT1G01540,
MGT9, TBL18, CRF8, AT2G25970, HSK, CRT3, AT1G53542, MSP2, AT2G25420, AT1G27540, AT1G33090, AT1G68200, AT3G05470, MIM, AT3G48490, AT1G68420, TIP3;1, APRL5, ATNTH1, AT3G43250, AT5G64820, IPK2BETA, AT5G19050, PDIL1-4, AT5G55600,
AT1G06070, AT2G43770, cPT8, AT5G55800, AT5G07080, AT1G34300, AT3G21300, MAPKKK15, AT5G47180, ATRAD17, AT1G25472, AAC2, GulLO6, SUS2, AT1G04645, AT1G15830, AT5G52480, AT5G33806, AT5G06110, AT3G23200, GLIP5, MAPR2, AT5G16460, SBP1, AT4G23120,
AT3G63090, AT1G76510, AT1G65080, AT3G58050, GCN2, AGD1, KAT1, AT2G41905, ROPGEF11, AT1G08760, AT2G45135, AT5G52990, AT4G20320, IPT5, WRKY18, AT3G16350, AT2G33660, PBS1, AT2G46900, AT3G12000, GCP1, AT1G56190, ENODL17, AT1G28395, AT5G22620,
PELPK2, AT1G80580, AT4G11990, AT4G05380, AT5G10010, AT1G53250, AT4G27450, SHA, AT1G15480, AT4G02760, AT3G56290, UBQ4, NUDT21, AT3G60540, LSU3, AT4G09100, PAD3, RSZ22a, AT1G60080, AT3G61260, AGC1.5, AT5G63550, AT5G21070, AT4G29690, AT5G18370,
emb1129, AT5G11980, SETH6, AT5G47540, CLT1, AT2G33250, AT5G24040, AT1G51120, AT5G07950, RIF10, MRD1, bHLH115, AT2G18900, AT3G04650, AT1G51650, AT5G25790, IBS1, HMA5, AT3G10860, PPD1, AT2G45610, CNGC18, AT4G27400, BLH8, AT4G19610,
CYP71B28, AT1G52720, AT3G09060, AT3G12585, AT4G09965, AT4G25180, GLK2, AT3G23955, AT3G18190, AT4G37700, EMB1674, PTAC3, DCL2, TOPP9, HSP1, AT4G39190, AT2G37840, AT5G51530, AT2G37690, AT5G13200, AT1G71460, NRPD1B, RR14, AT3G20850, AT4G02820,
UMAMIT22, AT5G16420, AT2G36885, UPP, AT1G72170, AT1G07702, AT1G35333, AT2G35900, AT3G01516, RBX1, LBD42, AT5G26180, AT4G31860, AT1G23560, AT3G58220, AT1G18280, DCL3, AT5G18037, SUA, AT5G67010, CDSP32, RPA2, AT1G75210, DRB3, AT5G62200,
AT2G31018, AT2G30690, AT2G04900, AT5G65820, AT4G08960, AT5G04238, AT2G22201, AT1G50970, AT3G08930, AT5G08480, AT1G66620, BSK1, CYP96A1, ATI2, CYP96A2, AT5G49050, FHIT, PHB6, TET12, AT1G07985, AT3G44955, AT5G09445, HYL1, AT2G43960, AT1G32385,
AT3G54360, RPS17, AT5G40910, AT4G15640, CINV1, SHH2, AGY1, ISPF, AT2G38152, AT1G67760, AT4G36440, AT4G36660, AT2G47895, RECA1, CBL3, AT1G32220, AT5G66564, NFD1, VAMP723, AT5G13380, AT3G07030, AT1G31835, AT5G27890, AT5G43175, AT4G09649,
AT3G13275, PRP40C, AT5G15725, AT3G52570, LpxB, AT4G39170, AT4G25550, CCP2, AT1G01225, AT5G17630, ERF10, ENODL18, GASA6, AT1G54850, AT5G18150, AT1G63980, AT5G10160, AT1G06030, ELF4-L4, OFP14, AT1G30070, AT3G05000, AT5G44540, AT5G22450, AT5G19760,
AT5G60580, TOC64-V, AT4G38870, LCR17, AT5G09390, MAN7, AT5G05910, RABC2b, AIR3, FUS9, GIF3, AT2G35290, AT5G62840, AT5G39230, AT1G23780, PGR3, SDG14, ITPK4, AT1G62850, AT5G51540, AT5G12000, AT5G55790, AT4G33940, AT2G41760, AT2G45710,
WRKY19, AT1G48315, bZIP16, HVA22K, AT-HSFA5, AT4G39680, AT5G61470, AT3G22540, HCF109, MIR2111a, GONST2, PUB13, PDE318, AT1G79520, MCM3, TTN10, AT2G14878, AT3G13672, AT3G19320, HOS15, PEX11C, SGT, ADC2, HAG2, AT4G33625,
AT2G43550, AT3G14910, PMI2, AT5G16860, AT4G00890, AT3G15830, MIR169f, CSDP1, DOR, ELF9, AT3G23760, COPT2, emb1513, AT1G29195, AT2G26355, APEM9, IDH-V, AT5G23130, AT4G15160, AT1G64572, AT1G64700, AT3G52130, AT3G29060, AT3G53830, AT5G64160,
AT2G42510, AT5G06865, NS1, AT2G23520, GATL7, AT3G03020, ICME-LIKE1, AT5G04047, AT2G31410, AT3G02710, GLP4, AT1G79540, AT5G42220, AT3G24690, TTA2, AT1G28060, TLP3, AT1G77280, AT5G17590, AT5G43245, AT2G37975, AT3G56470, SLD2, AT5G66970, AT1G52910,
ZAT7, AT3G04900, ARAD2, PABN1, AT1G07310, AT4G26310, AT2G17030, AT5G04020, AT5G10910, AT2G48080, AT3G58530, AT1G05380, AT1G18560, AT1G66820, RPS6, CPK15, PAPS2, AT2G38695, AT1G28307, AT5G56745, AT3G46570, AT5G08535, AT1G72250, AT4G36790, BGLU29,
AT4G02900, CYP71A27, AT1G01970, AT4G31520, AT5G15070, SHM3, AT2G20784, AT4G12130, Tic20-V, AT1G47480, AT3G60318, AT5G56120, CPZ, AT3G10590, NAC089, AT5G03480, AT1G68030, EXL5, AT2G28720, AT1G19680, VHA-C3, REN1, AT3G45460, DEX1, AT5G10880,
AT4G25770, AT1G06002, AT2G21980, GLIP7, PSD1, EDA10, RAD23B, AT5G02890, AT1G32120, AT5G66558, AT4G03440, AT1G32860, AT5G20660, AT3G26855, AT5G67220, AT5G04000, AT2G12170, HBP5, POP4, TRB1, UPL1, TIP1, AT5G64270, PLP3b, EMB2804,
AT4G31530, AT1G73020, BRG3, AT2G24330, EMB3120, AT1G47497, AT5G38155, AT3G30380, ABCB2, AT2G33920, AT1G45332, AT5G05240, LOH1, AT5G10070, AT5G11425, AT3G50590, AT1G53950, SNF7.1, AT1G68872, AT3G44784, AT3G12390, MDAR6, AT4G13960, SEC15B, AT4G31010,
AT3G60480, AT1G77200, AT5G66562, AT3G02590, DIN4, LAC14, LSM3B, AT3G12385, AT1G19370, GH3.3, SUVH4, PRA1.B4, AT3G20300, AT1G74929, AT2G21340, GLIP6, AT3G56460, AT2G22580, AT5G51110, ACA11, AT2G38480, AT1G59675, AT4G18596, AT1G59780, AT2G35605,
AT3G62240, LHB1B1, AT3G60897, PDIL1-5, GRX480, PUP12, DDB2, AT3G21371, AT2G07687, PHT1;4, U11/U12-31K, AT3G60972, RHM3, AT5G65560, RAD5, AT1G03400, IQD25, TOM22-V, AT4G20920, NIH, AT1G51350, AT2G01130, AT3G14390, SYCO ARATH, AT3G52620,
AT1G34110, AT1G49250, AT4G05490, AT5G56140, AT5G05945, FES1, AT5G10340, AT4G36860, E2F1, AT5G65320, AT5G03795, AT4G32910, AT2G26135, SUB, AT3G05975, AT5G52950, AT2G33350, AT1G03810, LAC16, MBD7, AT5G47090, AT5G25530, MYB5, AT2G40480, DEG10,
CLC-E, SCR, AT3G54470, UBQ3, AT3G56930, AT4G09440, AT4G32430, PDCB4, AT1G75640, AT2G44940, AT3G22910, AT1G20540, CP12-1, AT4G19160, AT4G19390, PDF2, AT2G21860, NF-YB11, AT2G47660, ELF6, PnsB1, BPC5, MBD5, AT1G13780, AT3G57020,
EDR1, AT2G20500, AT3G19690, AT2G17660, AT3G05670, AT1G67510, AT3G17830, TAAC, AT3G11130, AT4G27395, ASE3, AT1G63240, LYM3, PREP2, AT1G12960, EMB2813, ATN, AT5G41612, AT5G66120, AT1G28281, AT5G44570, AT1G26140, CHL-CPN10, MEE14, AT2G32450,
AT3G21215, AT5G05220, RALFL25, AT3G23770, AT5G50860, GUN4, AT5G49640, EX1, AT3G14780, AT1G09010, AT4G22592, BSK10, AT3G27090, SKL2, AT5G22070, ADK, AT3G07185, AT4G14990, EXO70G2, AT1G43580, AT1G11630, AT5G19110, ENODL16, AT5G66540, AT4G19150,
AT5G66052, AT5G61990, LHCB6, AT3G27040, AT5G47570, SCL21, AT4G18920, AT3G08910, AT1G19200, AFH14, LPA3, AT2G36240, IAA30, AT1G16080, NRPA2, AT2G34224, AT4G19770, AT5G09995, TAF8, SVR3, AT5G27760, AT3G01790, AT1G77700, AT3G09720, AT1G12000,
AT3G12590, AT1G09520, scpl1, NF-YC7, AT3G58930, AT5G44569, CYP707A3, AT2G19280, PDE331, ACT12, AT4G38020, AT3G04350, AT2G29590, AT2G42140, AT3G59750, AT5G23250, PARC6, NIMIN-2, AT3G41761, FAS2, AT4G22350, AT3G50764, AT3G11285, TEL2, AT5G13430,
AT1G60750, STN8, AT1G32710, AT1G59970, AT4G16810, AT4G14390, LpxA, AT5G25230, AT5G63940, AT3G04903, AT1G19070, CHX6B, Cand7, AT2G31460, GGPS4, UMAMIT25, AT1G76965, AT3G02242, DDF1, AT3G43750, SAMTL, AT4G23950, PBP1, AT3G53365, SPPL1,
AT5G07960, AT3G01520, MYBR1, AT2G01023, AT5G01910, AT3G51990, AT1G05980, AT4G00752, ATA20, 4CL3, AT3G63510, OPT6, AT3G26820, PHT3;3, AT2G43865, AT5G49920, AT4G10130, AT3G62060, ACA8, OTP85, BRXL1, RPE, EDA6, PAP1, PI-4KBETA2,
AT1G33230, AT5G63620, APG10, MIR166a, AT1G72160, AT4G31310, CRK24, AT3G54150, AT4G21620, AT5G47229, MKP2, AT5G08670, IP5PI, DPB2, AT3G05570, AT1G61150, AT5G10290, AT2G43700, AT4G16710, AT3G01435, ASL9, EMB2786, AT3G57210, ATG2, DDB1A,
AT1G77090, ATDAD1, PPK1, AT3G02700, AT4G19080, ZIP9, UMAMIT1, AT2G31130, AT5G65530, AT3G47910, SECE1, AT1G05710, AT1G11175, AT3G46960, TRM14, PRAF1, AT1G18170, HKL3, ASG7, PPOX, MAKR1, FADA, CDKB2;2, DI19, AT5G42610,
AT1G19490, BEH3, LGT8, AT5G13770, AT2G46308, UBQ6, ASG4, CYP89A2, AT5G12270, GlcNAc1pUT2, AT1G16000, VPS60.1, SLP1, AT3G01580, AT1G34160, AT1G33760, FBS4, AT1G68875, AT1G11640, AT3G59052, AT1G03200, AT5G62570, ALE2, CKS, AT3G10680,
AT4G33945, FAO3, AT1G50220, FLA10, AT2G37650, AT1G44414, AT1G23100, AT1G67860, AGD7, BSK11, EXPB2, GH9B12, AT1G64107, AT4G32580, EMB1080, AT5G39410, REV3, AT3G46810, AT5G48340, RALFL22, AT5G45910, RP1, AT2G32090, MCM5, AT3G49744,
AT1G80060, BGLU19, UNE16, AT1G08845, CDKE;1, AT1G52710, AT1G13610, AT2G47050, AT1G70130, AT4G18450, EC1.5, MAPKKK18, AT1G48580, ROPGEF12, AT5G52390, AT5G66480, AT1G16290, TIR1, AT2G41550, AT2G37478, AT5G09290, TH1, AT5G14090, CLT3, MUS81,
AT2G37480, AT3G02125, CDPK6, RPH1, AT3G42660, P1R1, AT1G68360, AT1G12310, AT5G04520, AT5G03370, AT1G56020, MRH2, ATMPK8, AT1G11100, BZIP61, Cpn60alpha2, SCRL13, AT5G13950, MYB97, AT4G03635, AT1G17160, AT3G16117, AT1G74330, AT1G71020, AT1G05040,
AT2G05120, AT1G71850, AT1G73110, ASP3, PLL3, AT1G30890, AT1G13910, ASML2, AT5G61350, AGT2, AT3G09000, AT5G06410, AT3G53980, AT1G26220, AT1G23390, AT2G48060, PSBR, AT1G50380, TEX1, AT4G24231, AT5G25800, EXPA17, AT5G25070, SAP5, AT1G10800,
AT4G30760, RAP2.11, AT1G68410, AT4G29250, AT5G22760, RIBA3, AT2G05500, AT3G54740, AT4G28100, AT4G03150, AT5G01445, ASP4, AT3G62010, AT1G20580, AT3G22670, AT3G03702, LBD14, AT2G20210, AT5G49040, ATXR2, AT2G04020, GAE5, AT4G02120, LIP1, AT2G33280,
AT1G19340, ESP4, AT2G38365, AT5G67430, AT1G07280, AT5G41860, EXO70C1, AT3G09050, SIRANBP, AT2G29500, CSLG2, AT1G55880, AT3G18940, AT2G32240, AT3G45720, AT5G16285, AT3G61280, AT3G51870, AT5G52410, AT1G02060, AT3G15520, AT1G15240, AT5G37930, CIPK9, AT1G44740,
AT5G65000, AT2G17960, AT5G58160, XRN3, AT4G12005, AT1G48405, GAPCP-2, AT2G22900, AT3G58660, CDA1, AT5G59732, AT2G17670, ATHSRP54A, AT4G26480, LAX3, AT1G15230, AT1G15150, AT4G14720, PDE149, AT5G66567, AT5G25580, AT1G18410, AT3G07540, WRKY66, RH8,
AT3G19630, AT1G31730, OEP6, AT1G04945, AT5G10080, PHT4;2, AT5G16410, AT4G14000, AT5G54010, NOV, NCRK, AT1G53010, AT1G80250, EIF3G2, AT3G59430, AT1G75810, AT5G06370, AT3G12440, RFC1, GMII, AT3G01360, AT5G14890, AT5G58660, AT3G07670, AT2G37470,
BPS1, CYP72A7, RIC3, AT1G14780, AT4G07408, AT4G38690, AT4G28990, AT2G35580, PAPS3, NUDX26, AT1G10690, AT1G45545, SKU5, NF-YC13, AT1G67620, MES5, AT5G13920, AT4G26790, NHX2, TMN1, TXR1, AT5G67510, AT5G47210, AT3G12010, AT5G53480,
AT1G66245, AT2G30560, AT2G42990, VPS9A, AT1G77420, EPC1, AT4G15715, AT1G79020, AT2G46520, AT1G49330, AT5G17660, AT4G40050, AT2G47090, TTN8, AT5G65570, AT2G16230, GT18, PEX14, UPF3, IAA14, scpl50, CRR6, AT3G21380, SK32, AT3G57680,
AT1G73970, QUA1, AT2G23171, AT5G45745, AUG7, CYP96A13, CDPK1, AT3G14320, AT5G60700, PUP5, CKB1, AT3G20885, AT5G52490, EMB3101, AT3G22980, AT1G64405, AT2G39620, MC5, AT5G55400, AT3G24710, AT4G39986, LSF2, OCT1, AT4G23330, ATM,
AT1G66850, CHR1, AT3G50860, AT5G62730, TED3, ORP1A, AT3G08670, AT1G64530, AT5G53270, AT3G12587, NUDT16, AT5G49430, FHY1, AT5G17670, AT2G32040, AT3G56810, NAC025, ENODL6, AT2G35460, AT2G35450, AGO2, AT1G44080, CAM2, SIP1, BGAL14,
AT3G01620, AT5G18790, AT1G26218, AT1G79660, CYP716A1, AT3G54160, AGL19, KCO2, UBC32, AT5G09580, AT1G65270, ZYP1a, RLP36, AT4G00893, WOX11, AT4G09970, XID, AT4G00090, AT1G10330, scpl20, AT4G25300, PRA1.B2, AT4G17990, APC7, BRXL4,
AT4G10140, AT3G09980, AT2G24310, AT2G20835, CHX24, NF-YC4, AT1G48950, AT2G47740, LBD41, AT3G12012, GulLO5, AT5G52960, CSY2, AUR1, ASP5, AT5G60760, MORF6, AT3G11120, AT1G53530, EXO84B, AT5G14240, AT4G12280, FH19, CLPB3, NTT,
AT5G61630, LHT7, RALF23, AT2G30460, AT1G18530, EMB2816, AT1G60370, AT3G27999, PPC3, GAMMA CA3, SRF1, AT2G16240, AT1G55200, AT1G64880, AT2G46140, AT2G41231, EXP3, AT3G44704, AT1G77620, ATG8G, AT4G21926, AT3G49890, AT1G10682, CPNIFS, AT5G05250,
AT2G32785, AT5G50900, AT3G26490, AT3G26115, AT4G32590, WRKY29, AT5G18755, AT1G45150, AT2G22425, ERF4, AT3G50845, AS2, AT2G19630, AT3G08030, AT1G49580, VAT1, AT1G76940, AT1G20065, KP1, AT3G46950, AT3G60910, APS4, PDV1, AT2G16750, AT4G39756,
AT4G25070, SDH2-3, AT3G16160, ARPC4, HDA18, AT5G06890, AT3G01060, AT1G06270, Cand2, AT5G07570, LSH3, NPU, BETA-OHASE 1, AT1G27070, NRPD2A, ABCI17, AT1G49650, AT4G23895, AT3G53320, AT4G24590, AT4G03120, RABA1d, AT5G49665, LACS6, AT4G03443,
UPS5, ABCE2, AT1G73230, AT1G48360, AT5G42655, CYP721A1, AT5G03250, CHR4, AT2G17020, AT3G09040, AT3G27230, AT1G55790, AT1G53645, AT3G07180, AT3G52730, AT1G53366, Tic20-I, AT5G01710, AT1G71180, AT2G47870, AT5G09380, LBD11, J11, AT3G24030, RS2Z32,
AAE7, AT2G18980, FEZ, APS3, AT4G15010, TERT, AT2G19710, NF-YC1, GTE7, AT1G56290, AT1G04680, AT5G18040, AT4G22030, AT1G58150, AT3G06460, AT4G18490, AT5G46660, KCS7, AT4G37660, AT2G41710, SPPA, AT5G38050, AT3G46240, WHY1, AT2G35540,
AT2G45260, RSW3, CYP96A11, AT4G38560, AT2G34910, PSAD-1, AT4G25290, PLAT1, AT1G10020, GPX7, AT4G00085, AT1G12855, AT2G38350, AT1G18420, PUR ALPHA-1, AT3G54366, AT3G07025, AT4G34090, AT4G33930, AT5G01175, HMGA, AT2G33847, AT2G03180, AT3G45880, AT1G12340,
TRX z, WES1, AT5G65500, AT4G14380, AGD6, AT5G22180, AT5G58610, WRKY62, AT5G05230, AT3G52565, HIPP25, AT5G62370, RVE1, AT4G03620, AT2G37230, MAP70-2, AT1G05440, AT1G14990, TBL36, AT5G53570, PPR2, pde191, AT1G20100, AT1G19690, LBD22,
AT3G60200, AT1G31220, AT5G27970, MLO5, GA2OX7, ABCI21, AT5G06120, PTAC2, AT1G68238, AT5G11600, AT5G59740, AT1G60770, DET3, AT1G14560, AT4G34750, AT5G54950, AT5G60460, PFK5, AT5G04350, AT5G56940, AT1G18090, PPC1, AT1G31840, COP13, PCME,
AT1G65020, AT3G55810, RBK2, AT3G53330, AT2G25409, AT5G65650, GRP20, FANCM, ATZW10, LBD4, AT5G63830, AT5G60820, AT3G61678, AT1G67035, AT2G30320, AT1G53620, AT4G12680, AT2G12190, AT3G48980, ABCI11, SOS5, AT5G58150, PAO3, AT4G17085, AT1G66480,
AT4G32420, AT5G38550, AT4G32060, LACS8, AT1G55890, AT2G19270, AT2G24320, AT3G48425, TIM23-2, AT4G39590, JMJD5, AT1G71470, AT2G33840, AT1G78620, NRPD2B, AT1G47900, AT5G18590, AT2G38000, AT1G27880, AT5G45990, AT1G61667, AT3G07300, ATL4, GH9B8, AT4G38200,
RALFL33, AT2G45060, AT1G30630, EPR1, AT5G45740, AT1G24250, CNX1, AT2G47390, emb2737, ARF16, AT5G38680, SP1L4, AT4G13710, HSBP, AT1G60110, OVA2, AT1G49640, AT3G57810, AOC1, AT1G16180, ELF5A-1, AT3G41979, KUP5, AT1G15825, RCN1,
CHX26, AT3G60260, AT1G77093, AT5G09280, LFR, AT1G04150, ARC5, AT1G78640, AT2G29510, AT5G16280, NDB2, AT4G31020, AT1G02330, PRS3, AT1G24050, POM1, AT5G02570, emb1473, AT3G24715, AT5G17410, AT2G25130, AT2G44830, CYP82G1, AT3G02120, HIP1,
AT1G18610, SCRL23, TIC21, AT4G04223, AT2G30780, CCR1, AT2G43235, RLP33, AT1G49850, AT1G74490, AT5G48360, AT5G64572, AT3G15140, AT3G56300, ckl5, AT5G65030, RDM1, AT2G04090, AT1G11930, AT2G37680, SUVR4, AT1G17450, IQD22, AT1G25530, NFD5,
BGLU4, CIP8, AT1G74680, AT2G42485, AT1G65280, SS3, GNA1, NAP57, AT5G65950, QWRF6, AT1G25240, AT1G75650, AT1G08890, AT5G18340, emb1441, GPAT3, AT3G11990, PP2A-3, PHT4;3, TT4, NEK4, AT5G06380, AT3G55160, AT2G30362, AT2G36130,
AT4G10815, CYCP2;1, MES13, MYB93, GER2, FEY, AT3G04600, GLCAK, AT4G25150, BRM, ERD14, AT1G33220, RAPTOR1, UP6, AT5G01712, AT5G62290, RABA4B, AT1G15450, NHX8, AT1G55820, AT3G09760, AT1G79870, TUB1, PMSR1, IDH-III,
AT5G43960, AT4G09450, AT1G03150, AT3G57220, AT1G33970, IKU2, AT1G59960, AT3G61010, AT5G27889, AT5G14430, AT2G33655, IMD2, EXO70B2, AT4G14240, AT4G21720, AT2G20360, AT1G05060, AT1G45160, PAP29, AT1G29960, AT3G10810, AT1G01310, AT4G02940, TPPG, AT2G04520,
AT3G03130, AT5G08680, FRD3, AT4G25386, APK4, AT2G17650, AT4G33400, AT3G16120, BARD1, PNT1, AT4G03630, CAT7, HR1, AT2G37100, AT1G60720, AT5G39535, ATCS, IAA20, AT5G65205, EMB3003, PEX10, AT3G47890, DPE1, AT2G20250, TOC1,
AT1G19060, AT1G08870, AT5G10900, AT1G68580, DPMS1, AT2G45590, AT4G14385, AT2G19700, VPS46.2, AT1G12810, AT1G24040, AT5G09450, AT3G48950, AT5G64730, AT5G67540, PRF3, RMI1, XIK, AT5G15040, AT1G10390, LSP1, AT2G28490, AT5G14140, AT4G05070, AT5G02540,
DDI1, AT5G11840, AT4G15650, DIC3, AT5G43660, ATSERAT3;1, AT5G62240, AT1G27520, AT1G04445, AT5G38300, AT1G53370, AT3G59290, TIM9, ELC, AT5G51920, CCS, AT5G52420, AT3G48380, RDUF2, BET10, TRM4, PI4K GAMMA 1, AT1G30640, TRFL3, PDE312,
SLO1, PUB8, ARFD1A, AT5G18320, AT5G09443, POLD3, AT4G05160, AT5G46990, AT3G08920, EBP, SCL28, AT1G75200, AT2G34230, AT5G62030, AT5G63700, ABC4, AT2G42480, AT5G60840, AT3G25880, U6-26, TPR14, SHL1, AT1G69587, AT1G31460, STY1,
AT1G54320, AT2G37160, AT5G14720, AT5G05960, AT3G10950, CYP77A6, AT3G09410, AT4G10010, AT5G53850, AT1G05860, AT5G50500, AT4G11750, AT4G28160, TLP7, AT1G65030, FACE2, CRK31, DRNL, AT3G01880, AT1G16445, AT4G33540, PSB27, AT2G43880, AT5G54940, IQD27,
AT5G65005, SHW1, AT2G04845, AT4G37820, AT2G30350, XTH12, AT1G67865, AT5G08139, EIN4, CSLD6, AT2G36026, AT1G57860, AT3G21290, AT5G06060, AT3G52860, AT5G65615, AT2G27390, AT1G28760, AT2G16360, COPT5, PERK14, AT4G11175, AIR12, MEE60, AT1G16740,
JASON, SAP, AT5G38260, AT1G64430, PRA1.H, AT4G05150, IMPA-9, AT2G26130, AT5G03285, AT3G51325
